Organism: Homo sapiens
Source: HumanCyc, ConsensusPathDB

Genes (4):
- GGPS1 (geranylgeranyl diphosphate synthase 1)
- FDPS (farnesyl diphosphate synthase)
- IDI1 (isopentenyl-diphosphate delta isomerase 1)
- IDI2 (isopentenyl-diphosphate delta isomerase 2)

Pathway: trans, trans-farnesyl diphosphate biosynthesis
